# BPC1 binding targets (part 2 of 3)

Organism: Arabidopsis thaliana
Source: Plant Cistrome DAP-seq (O'Malley et al. 2016)
Assay: DAP-seq on PCR-amplified, unmethylated leaf genomic DNA
Peaks: 16217
Target rule: peak summit from 1,000 bp upstream to 200 bp downstream of the gene start

Genes with a peak near their start, continued:
AT3G10470, AT3G10630, AT3G10770, AT3G10780, AT3G10840, AT3G10845, AT3G10880, AT3G10950, AT3G10970, AT3G10974, AT3G10986, AT3G10990, AT3G11000, AT3G11060, AT3G11070, AT3G11100, AT3G11130, AT3G11165, AT3G11180, AT3G11210, AT3G11280, AT3G11285, AT3G11310, AT3G11320, AT3G11325,
AT3G11395, AT3G11490, AT3G11505, AT3G11580, AT3G11600, AT3G11760, AT3G11770, AT3G11830, AT3G11870, AT3G11950, AT3G11960, AT3G12020, AT3G12100, AT3G12180, AT3G12290, AT3G12320, AT3G12390, AT3G12685, AT3G12710, AT3G12760, AT3G12830, AT3G12850, AT3G12860, AT3G12870, AT3G12880,
AT3G12940, AT3G12950, AT3G12955, AT3G12965, AT3G12970, AT3G12977, AT3G13010, AT3G13030, AT3G13175, AT3G13180, AT3G13210, AT3G13223, AT3G13224, AT3G13225, AT3G13275, AT3G13277, AT3G13310, AT3G13510, AT3G13600, AT3G13670, AT3G13840, AT3G13882, AT3G13898, AT3G13900, AT3G13910,
AT3G13940, AT3G13980, AT3G14067, AT3G14100, AT3G14172, AT3G14200, AT3G14340, AT3G14452, AT3G14470, AT3G14490, AT3G14520, AT3G14540, AT3G14710, AT3G14780, AT3G14920, AT3G14981, AT3G15010, AT3G15070, AT3G15080, AT3G15110, AT3G15111, AT3G15160, AT3G15260, AT3G15357, AT3G15358,
AT3G15380, AT3G15410, AT3G15460, AT3G15470, AT3G15480, AT3G15570, AT3G15578, AT3G15630, AT3G15650, AT3G15800, AT3G15890, AT3G15900, AT3G15940, AT3G16060, AT3G16080, AT3G16190, AT3G16280, AT3G16310, AT3G16330, AT3G16370, AT3G16560, AT3G16580, AT3G16650, AT3G16680, AT3G16740,
AT3G16760, AT3G17020, AT3G17070, AT3G17090, AT3G17160, AT3G17280, AT3G17370, AT3G17460, AT3G17540, AT3G17580, AT3G17640, AT3G17675, AT3G17680, AT3G17800, AT3G17850, AT3G17900, AT3G18235, AT3G18240, AT3G18560, AT3G18600, AT3G18760, AT3G18800, AT3G19080, AT3G19100, AT3G19120,
AT3G19200, AT3G19300, AT3G19310, AT3G19340, AT3G19370, AT3G19540, AT3G19595, AT3G19615, AT3G19620, AT3G19650, AT3G19740, AT3G19790, AT3G19850, AT3G19950, AT3G19970, AT3G20015, AT3G20180, AT3G20200, AT3G20230, AT3G20240, AT3G20270, AT3G20280, AT3G20350, AT3G20390, AT3G20460,
AT3G20680, AT3G20800, AT3G20870, AT3G20898, AT3G20900, AT3G21290, AT3G21295, AT3G21300, AT3G21320, AT3G21340, AT3G21351, AT3G21470, AT3G21600, AT3G21650, AT3G21680, AT3G21690, AT3G21755, AT3G22040, AT3G22104, AT3G22183, AT3G22260, AT3G22270, AT3G22290, AT3G22410, AT3G22415,
AT3G22450, AT3G22660, AT3G22810, AT3G22910, AT3G22961, AT3G23040, AT3G23090, AT3G23160, AT3G23180, AT3G23245, AT3G23300, AT3G23390, AT3G23470, AT3G23480, AT3G23600, AT3G23690, AT3G23740, AT3G23750, AT3G23870, AT3G23930, AT3G24040, AT3G24150, AT3G24330, AT3G24450, AT3G24480,
AT3G24518, AT3G24570, AT3G24580, AT3G24670, AT3G24710, AT3G24715, AT3G24790, AT3G24840, AT3G24850, AT3G24860, AT3G25099, AT3G25120, AT3G25130, AT3G25460, AT3G25470, AT3G25550, AT3G25570, AT3G25572, AT3G25573, AT3G25577, AT3G25580, AT3G25597, AT3G25855, AT3G26000, AT3G26070,
AT3G26130, AT3G26140, AT3G26350, AT3G26360, AT3G26370, AT3G26430, AT3G26450, AT3G26612, AT3G26630, AT3G26670, AT3G26700, AT3G26720, AT3G26730, AT3G26910, AT3G27025, AT3G27050, AT3G27090, AT3G27150, AT3G27180, AT3G27210, AT3G27240, AT3G27250, AT3G27290, AT3G27480, AT3G27570,
AT3G27700, AT3G27865, AT3G27870, AT3G27990, AT3G28040, AT3G28140, AT3G28200, AT3G28420, AT3G28440, AT3G28560, AT3G28690, AT3G28720, AT3G28820, AT3G28850, AT3G28899, AT3G28990, AT3G29034, AT3G29040, AT3G29080, AT3G29180, AT3G29280, AT3G29410, AT3G29636, AT3G29740, AT3G29760,
AT3G30380, AT3G30580, AT3G31068, AT3G31401, AT3G31430, AT3G32040, AT3G32130, AT3G32160, AT3G32940, AT3G42050, AT3G42060, AT3G42130, AT3G42385, AT3G42630, AT3G42770, AT3G43110, AT3G43250, AT3G43280, AT3G43291, AT3G43420, AT3G43540, AT3G43574, AT3G43833, AT3G43840, AT3G44050,
AT3G44220, AT3G44261, AT3G44280, AT3G44370, AT3G44400, AT3G44610, AT3G44780, AT3G44783, AT3G44800, AT3G44955, AT3G45040, AT3G45050, AT3G45090, AT3G45260, AT3G45285, AT3G45410, AT3G45630, AT3G45660, AT3G45820, AT3G45830, AT3G45850, AT3G45851, AT3G45880, AT3G46260, AT3G46430,
AT3G46450, AT3G46540, AT3G46570, AT3G46650, AT3G46700, AT3G46720, AT3G46750, AT3G46770, AT3G47080, AT3G47160, AT3G47170, AT3G47190, AT3G47480, AT3G47660, AT3G47680, AT3G47800, AT3G47890, AT3G47980, AT3G48030, AT3G48060, AT3G48070, AT3G48120, AT3G48131, AT3G48185, AT3G48200,
AT3G48210, AT3G48230, AT3G48275, AT3G48390, AT3G48410, AT3G48420, AT3G48440, AT3G48450, AT3G48490, AT3G48660, AT3G48800, AT3G48810, AT3G48880, AT3G48960, AT3G48980, AT3G49040, AT3G49142, AT3G49150, AT3G49210, AT3G49270, AT3G49320, AT3G49330, AT3G49420, AT3G49450, AT3G49480,
AT3G49510, AT3G49645, AT3G49650, AT3G49720, AT3G49725, AT3G49790, AT3G49800, AT3G49810, AT3G49890, AT3G49930, AT3G49960, AT3G50040, AT3G50160, AT3G50200, AT3G50230, AT3G50340, AT3G50380, AT3G50420, AT3G50430, AT3G50560, AT3G50682, AT3G50685, AT3G50720, AT3G50780, AT3G50790,
AT3G50800, AT3G50845, AT3G50850, AT3G50860, AT3G50895, AT3G50900, AT3G51000, AT3G51100, AT3G51180, AT3G51230, AT3G51320, AT3G51325, AT3G51370, AT3G51390, AT3G51400, AT3G51500, AT3G51670, AT3G51950, AT3G52060, AT3G52070, AT3G52100, AT3G52130, AT3G52240, AT3G52250, AT3G52320,
AT3G52330, AT3G52360, AT3G52470, AT3G52490, AT3G52660, AT3G52800, AT3G52920, AT3G53050, AT3G53100, AT3G53170, AT3G53190, AT3G53310, AT3G53342, AT3G53580, AT3G53650, AT3G53680, AT3G53690, AT3G53830, AT3G53940, AT3G53960, AT3G53965, AT3G53970, AT3G54080, AT3G54100, AT3G54270,
AT3G54290, AT3G54360, AT3G54390, AT3G54400, AT3G54410, AT3G54460, AT3G54530, AT3G54625, AT3G54680, AT3G54740, AT3G54790, AT3G54800, AT3G54880, AT3G54910, AT3G55020, AT3G55050, AT3G55170, AT3G55180, AT3G55240, AT3G55390, AT3G55470, AT3G55490, AT3G55540, AT3G55750, AT3G55780,
AT3G55840, AT3G55930, AT3G55940, AT3G55960, AT3G56020, AT3G56030, AT3G56080, AT3G56120, AT3G56160, AT3G56220, AT3G56320, AT3G56330, AT3G56460, AT3G56470, AT3G56480, AT3G56570, AT3G56590, AT3G56600, AT3G56680, AT3G56730, AT3G56760, AT3G56810, AT3G56880, AT3G56890, AT3G56920,
AT3G56930, AT3G57060, AT3G57062, AT3G57070, AT3G57072, AT3G57160, AT3G57210, AT3G57220, AT3G57280, AT3G57360, AT3G57380, AT3G57400, AT3G57440, AT3G57450, AT3G57490, AT3G57500, AT3G57580, AT3G57620, AT3G57630, AT3G57640, AT3G57790, AT3G57830, AT3G57880, AT3G57890, AT3G57950,
AT3G57958, AT3G57960, AT3G57965, AT3G58000, AT3G58050, AT3G58080, AT3G58150, AT3G58180, AT3G58193, AT3G58196, AT3G58340, AT3G58410, AT3G58510, AT3G58520, AT3G58600, AT3G58610, AT3G58676, AT3G58690, AT3G58720, AT3G58770, AT3G58820, AT3G58860, AT3G58940, AT3G59020, AT3G59110,
AT3G59120, AT3G59180, AT3G59250, AT3G59260, AT3G59310, AT3G59330, AT3G59350, AT3G59440, AT3G59480, AT3G59540, AT3G59580, AT3G59610, AT3G59660, AT3G59670, AT3G59680, AT3G59800, AT3G59910, AT3G59950, AT3G60070, AT3G60075, AT3G60080, AT3G60150, AT3G60180, AT3G60200, AT3G60238,
AT3G60370, AT3G60380, AT3G60410, AT3G60420, AT3G60490, AT3G60520, AT3G60580, AT3G60647, AT3G60650, AT3G60670, AT3G60700, AT3G60730, AT3G60850, AT3G60910, AT3G60961, AT3G61010, AT3G61080, AT3G61090, AT3G61100, AT3G61105, AT3G61280, AT3G61310, AT3G61320, AT3G61545, AT3G61550,
AT3G61670, AT3G61678, AT3G61680, AT3G61700, AT3G61715, AT3G61763, AT3G61770, AT3G61790, AT3G61826, AT3G61827, AT3G61829, AT3G61898, AT3G61947, AT3G61950, AT3G62070, AT3G62110, AT3G62220, AT3G62245, AT3G62260, AT3G62310, AT3G62570, AT3G62590, AT3G62620, AT3G62640, AT3G62810,
AT3G62860, AT3G62907, AT3G63070, AT3G63095, AT3G63210, AT3G63380, AT3G63445, AT3G63450, AT3G63460, AT3G63480, AT4G00005, AT4G00040, AT4G00130, AT4G00580, AT4G00651, AT4G00700, AT4G00755, AT4G00940, AT4G00955, AT4G00990, AT4G01000, AT4G01170, AT4G01200, AT4G01210, AT4G01230,
AT4G01280, AT4G01328, AT4G01330, AT4G01460, AT4G01535, AT4G01570, AT4G01610, AT4G01760, AT4G01920, AT4G01960, AT4G01995, AT4G02010, AT4G02100, AT4G02360, AT4G02465, AT4G02480, AT4G02482, AT4G02485, AT4G02540, AT4G02690, AT4G02715, AT4G02800, AT4G02830, AT4G02860, AT4G02910,
AT4G02920, AT4G03100, AT4G03120, AT4G03140, AT4G03220, AT4G03260, AT4G03340, AT4G03405, AT4G03410, AT4G03470, AT4G03570, AT4G03580, AT4G03620, AT4G03811, AT4G03935, AT4G04077, AT4G04360, AT4G04370, AT4G04601, AT4G04630, AT4G04745, AT4G04940, AT4G04960, AT4G04972, AT4G04980,
AT4G05030, AT4G05040, AT4G05091, AT4G05150, AT4G05160, AT4G05490, AT4G05523, AT4G06490, AT4G06534, AT4G07408, AT4G08097, AT4G08450, AT4G08630, AT4G08640, AT4G08730, AT4G08740, AT4G08760, AT4G09090, AT4G09100, AT4G09120, AT4G09130, AT4G09340, AT4G09520, AT4G09530, AT4G09620,
AT4G09630, AT4G09670, AT4G09780, AT4G09784, AT4G09830, AT4G09890, AT4G09930, AT4G09940, AT4G09950, AT4G10010, AT4G10150, AT4G10200, AT4G10660, AT4G10695, AT4G10700, AT4G10780, AT4G11100, AT4G11270, AT4G11340, AT4G11355, AT4G11380, AT4G11450, AT4G11550, AT4G11610, AT4G11630,
AT4G11680, AT4G11690, AT4G11750, AT4G11911, AT4G11930, AT4G11950, AT4G11970, AT4G12050, AT4G12070, AT4G12115, AT4G12190, AT4G12210, AT4G12500, AT4G12590, AT4G12600, AT4G12640, AT4G12710, AT4G12735, AT4G12750, AT4G12760, AT4G12950, AT4G12990, AT4G13040, AT4G13060, AT4G13130,
AT4G13160, AT4G13200, AT4G13210, AT4G13220, AT4G13400, AT4G13540, AT4G13600, AT4G13630, AT4G13710, AT4G13730, AT4G13780, AT4G13840, AT4G13990, AT4G14060, AT4G14120, AT4G14170, AT4G14200, AT4G14320, AT4G14330, AT4G14350, AT4G14360, AT4G14403, AT4G14420, AT4G14530, AT4G14600,
AT4G14695, AT4G14720, AT4G14740, AT4G14780, AT4G14990, AT4G15000, AT4G15053, AT4G15080, AT4G15420, AT4G15620, AT4G15690, AT4G15790, AT4G15820, AT4G15885, AT4G15890, AT4G15975, AT4G16008, AT4G16040, AT4G16050, AT4G16090, AT4G16140, AT4G16141, AT4G16150, AT4G16155, AT4G16162,
AT4G16260, AT4G16270, AT4G16330, AT4G16355, AT4G16360, AT4G16430, AT4G16450, AT4G16500, AT4G16510, AT4G16540, AT4G16550, AT4G16563, AT4G16610, AT4G16650, AT4G16695, AT4G16765, AT4G16790, AT4G16807, AT4G16810, AT4G16840, AT4G17000, AT4G17070, AT4G17085, AT4G17098, AT4G17200,
AT4G17210, AT4G17245, AT4G17250, AT4G17280, AT4G17310, AT4G17360, AT4G17370, AT4G17390, AT4G17410, AT4G17430, AT4G17440, AT4G17540, AT4G17560, AT4G17565, AT4G17585, AT4G17620, AT4G17650, AT4G17660, AT4G17670, AT4G17720, AT4G17760, AT4G17800, AT4G17900, AT4G17950, AT4G18030,
AT4G18080, AT4G18090, AT4G18150, AT4G18260, AT4G18335, AT4G18340, AT4G18460, AT4G18465, AT4G18500, AT4G18501, AT4G18520, AT4G18530, AT4G18570, AT4G18820, AT4G18870, AT4G18970, AT4G18975, AT4G19050, AT4G19110, AT4G19112, AT4G19130, AT4G19140, AT4G19160, AT4G19250, AT4G19360,
AT4G19370, AT4G19400, AT4G19410, AT4G19440, AT4G19450, AT4G19460, AT4G19570, AT4G19590, AT4G19610, AT4G19645, AT4G19650, AT4G19820, AT4G19830, AT4G19900, AT4G20040, AT4G20115, AT4G20320, AT4G20325, AT4G20362, AT4G20460, AT4G20790, AT4G20830, AT4G20880, AT4G21065, AT4G21192,
AT4G21215, AT4G21450, AT4G21460, AT4G21500, AT4G21700, AT4G21720, AT4G21740, AT4G21865, AT4G21895, AT4G21970, AT4G22160, AT4G22190, AT4G22214, AT4G22230, AT4G22250, AT4G22290, AT4G22305, AT4G22310, AT4G22320, AT4G22350, AT4G22360, AT4G22370, AT4G22390, AT4G22410, AT4G22520,
AT4G22580, AT4G22730, AT4G22800, AT4G22810, AT4G22940, AT4G22980, AT4G22990, AT4G23030, AT4G23110, AT4G23340, AT4G23350, AT4G23440, AT4G23460, AT4G23470, AT4G23490, AT4G23530, AT4G23635, AT4G23670, AT4G23780, AT4G23860, AT4G23900, AT4G23915, AT4G23930, AT4G24060, AT4G24140,
AT4G24320, AT4G24610, AT4G24700, AT4G24760, AT4G24790, AT4G24805, AT4G24820, AT4G24950, AT4G25020, AT4G25030, AT4G25040, AT4G25225, AT4G25260, AT4G25290, AT4G25300, AT4G25320, AT4G25433, AT4G25620, AT4G25670, AT4G25672, AT4G25835, AT4G25885, AT4G25890, AT4G25900, AT4G25980,
AT4G26055, AT4G26095, AT4G26180, AT4G26220, AT4G26225, AT4G26230, AT4G26385, AT4G26390, AT4G26460, AT4G26540, AT4G26580, AT4G26582, AT4G26630, AT4G26660, AT4G26670, AT4G26730, AT4G26770, AT4G26830, AT4G26860, AT4G26870, AT4G26880, AT4G27050, AT4G27090, AT4G27100, AT4G27220,
AT4G27300, AT4G27380, AT4G27395, AT4G27595, AT4G27610, AT4G27660, AT4G27680, AT4G27700, AT4G27875, AT4G27880, AT4G27980, AT4G28000, AT4G28060, AT4G28070, AT4G28080, AT4G28100, AT4G28140, AT4G28150, AT4G28200, AT4G28340, AT4G28350, AT4G28652, AT4G28703, AT4G28706, AT4G28740,
AT4G28770, AT4G28775, AT4G28811, AT4G28815, AT4G28820, AT4G28830, AT4G28840, AT4G28920, AT4G28990, AT4G29000, AT4G29050, AT4G29090, AT4G29100, AT4G29110, AT4G29240, AT4G29390, AT4G29420, AT4G29530, AT4G29560, AT4G29690, AT4G29790, AT4G29950, AT4G30010, AT4G30020, AT4G30040,
AT4G30090, AT4G30130, AT4G30170, AT4G30180, AT4G30230, AT4G30240, AT4G30400, AT4G30410, AT4G30450, AT4G30470, AT4G30490, AT4G30500, AT4G30620, AT4G30630, AT4G30660, AT4G30825, AT4G30845, AT4G30900, AT4G30910, AT4G30940, AT4G30970, AT4G30975, AT4G31000, AT4G31010, AT4G31020,
AT4G31040, AT4G31050, AT4G31230, AT4G31240, AT4G31248, AT4G31280, AT4G31290, AT4G31320, AT4G31340, AT4G31350, AT4G31420, AT4G31440, AT4G31441, AT4G31470, AT4G31480, AT4G31570, AT4G31620, AT4G31680, AT4G31980, AT4G32000, AT4G32030, AT4G32060, AT4G32160, AT4G32175, AT4G32285,
AT4G32290, AT4G32295, AT4G32330, AT4G32420, AT4G32430, AT4G32460, AT4G32470, AT4G32475, AT4G32480, AT4G32510, AT4G32530, AT4G32560, AT4G32630, AT4G32670, AT4G32680, AT4G32765, AT4G32800, AT4G32860, AT4G32920, AT4G32990, AT4G33040, AT4G33080, AT4G33130, AT4G33140, AT4G33145,
AT4G33150, AT4G33160, AT4G33230, AT4G33280, AT4G33290, AT4G33370, AT4G33380, AT4G33440, AT4G33467, AT4G33540, AT4G33565, AT4G33666, AT4G33740, AT4G33770, AT4G33910, AT4G33930, AT4G33940, AT4G33980, AT4G34035, AT4G34140, AT4G34170, AT4G34220, AT4G34265, AT4G34320, AT4G34360,
AT4G34400, AT4G34412, AT4G34415, AT4G34419, AT4G34480, AT4G34500, AT4G34540, AT4G34555, AT4G34588, AT4G34600, AT4G34660, AT4G34670, AT4G34760, AT4G34881, AT4G34960, AT4G35025, AT4G35030, AT4G35110, AT4G35130, AT4G35140, AT4G35263, AT4G35270, AT4G35320, AT4G35335, AT4G35380,
AT4G35410, AT4G35500, AT4G35510, AT4G35530, AT4G35540, AT4G35610, AT4G35725, AT4G35730, AT4G35750, AT4G35837, AT4G35840, AT4G35880, AT4G36000, AT4G36010, AT4G36150, AT4G36180, AT4G36190, AT4G36230, AT4G36390, AT4G36470, AT4G36500, AT4G36520, AT4G36640, AT4G36840, AT4G36850,
AT4G36860, AT4G36945, AT4G36960, AT4G36970, AT4G37022, AT4G37080, AT4G37100, AT4G37130, AT4G37225, AT4G37250, AT4G37295, AT4G37409, AT4G37420, AT4G37440, AT4G37530, AT4G37550, AT4G37560, AT4G37810, AT4G37830, AT4G37850, AT4G38050, AT4G38120, AT4G38150, AT4G38340, AT4G38350,
AT4G38380, AT4G38495, AT4G38500, AT4G38520, AT4G38545, AT4G38550, AT4G38552, AT4G38560, AT4G38660, AT4G38670, AT4G38730, AT4G38760, AT4G38900, AT4G38930, AT4G38932, AT4G38940, AT4G39050, AT4G39110, AT4G39130, AT4G39140, AT4G39230, AT4G39235, AT4G39270, AT4G39404, AT4G39520,
AT4G39580, AT4G39610, AT4G39680, AT4G39690, AT4G39700, AT4G39790, AT4G39860, AT4G39865, AT4G39870, AT4G39900, AT4G39986, AT4G40050, AT4G40080, AT4G40085, AT59, AT5G01030, AT5G01050, AT5G01070, AT5G01075, AT5G01160, AT5G01170, AT5G01390, AT5G01460, AT5G01470, AT5G01570,
AT5G01595, AT5G01660, AT5G01710, AT5G01712, AT5G01720, AT5G01790, AT5G01800, AT5G01850, AT5G01870, AT5G01890, AT5G01910, AT5G01950, AT5G01960, AT5G02180, AT5G02230, AT5G02420, AT5G02440, AT5G02460, AT5G02480, AT5G02530, AT5G02550, AT5G02740, AT5G02760, AT5G02815, AT5G02830,
AT5G02960, AT5G02970, AT5G03060, AT5G03090, AT5G03110, AT5G03250, AT5G03310, AT5G03380, AT5G03390, AT5G03440, AT5G03445, AT5G03480, AT5G03495, AT5G03580, AT5G03590, AT5G03610, AT5G03668, AT5G03700, AT5G03705, AT5G03795, AT5G03870, AT5G03890, AT5G03900, AT5G03944, AT5G03970,
AT5G04020, AT5G04160, AT5G04170, AT5G04238, AT5G04267, AT5G04310, AT5G04386, AT5G04390, AT5G04440, AT5G04460, AT5G04480, AT5G04550, AT5G04600, AT5G04710, AT5G04750, AT5G04810, AT5G04840, AT5G04860, AT5G04885, AT5G04910, AT5G04970, AT5G05090, AT5G05100, AT5G05190, AT5G05200,
AT5G05210, AT5G05220, AT5G05230, AT5G05240, AT5G05350, AT5G05365, AT5G05480, AT5G05520, AT5G05670, AT5G05790, AT5G05795, AT5G05820, AT5G05830, AT5G05890, AT5G05945, AT5G05965, AT5G05985, AT5G06110, AT5G06120, AT5G06130, AT5G06260, AT5G06265, AT5G06270, AT5G06280, AT5G06360,
AT5G06450, AT5G06520, AT5G06560, AT5G06580, AT5G06590, AT5G06610, AT5G06670, AT5G06790, AT5G06830, AT5G06930, AT5G06940, AT5G06980, AT5G07040, AT5G07080, AT5G07170, AT5G07340, AT5G07620, AT5G07790, AT5G07890, AT5G07900, AT5G07940, AT5G07950, AT5G07970, AT5G08139, AT5G08200,
AT5G08240, AT5G08250, AT5G08270, AT5G08390, AT5G08391, AT5G08415, AT5G08480, AT5G08520, AT5G08560, AT5G08600, AT5G08630, AT5G08650, AT5G08660, AT5G08670, AT5G08680, AT5G08720, AT5G08780, AT5G09210, AT5G09225, AT5G09240, AT5G09270, AT5G09300, AT5G09345, AT5G09560, AT5G09620,
AT5G09760, AT5G09780, AT5G09800, AT5G09820, AT5G09830, AT5G09840, AT5G09850, AT5G09880, AT5G09890, AT5G09975, AT5G10010, AT5G10020, AT5G10070, AT5G10080, AT5G10200, AT5G10310, AT5G10390, AT5G10540, AT5G10580, AT5G10680, AT5G10740, AT5G10745, AT5G10750, AT5G10890, AT5G10900,
AT5G10946, AT5G10950, AT5G10970, AT5G11020, AT5G11027, AT5G11140, AT5G11280, AT5G11290, AT5G11412, AT5G11425, AT5G11460, AT5G11480, AT5G11490, AT5G11500, AT5G11560, AT5G11600, AT5G11620, AT5G11640, AT5G11650, AT5G11700, AT5G11720, AT5G11730, AT5G11810, AT5G11850, AT5G11930,
AT5G11960, AT5G12000, AT5G12070, AT5G12120, AT5G12240, AT5G12280, AT5G12300, AT5G12350, AT5G12360, AT5G12400, AT5G12410, AT5G12460, AT5G12470, AT5G12850, AT5G12890, AT5G12900, AT5G12950, AT5G13070, AT5G13100, AT5G13130, AT5G13181, AT5G13240, AT5G13250, AT5G13310, AT5G13380,
AT5G13410, AT5G13520, AT5G13590, AT5G13600, AT5G13620, AT5G13770, AT5G13780, AT5G13845, AT5G13970, AT5G13980, AT5G14020, AT5G14030, AT5G14230, AT5G14290, AT5G14370, AT5G14390, AT5G14410, AT5G14440, AT5G14450, AT5G14495, AT5G14500, AT5G14520, AT5G14530, AT5G14550, AT5G14560,
AT5G14610, AT5G14720, AT5G14730, AT5G14770, AT5G14790, AT5G14880, AT5G14940, AT5G14970, AT5G15022, AT5G15060, AT5G15070, AT5G15080, AT5G15175, AT5G15240, AT5G15500, AT5G15520, AT5G15570, AT5G15581, AT5G15660, AT5G15700, AT5G15710, AT5G15780, AT5G15940, AT5G16040, AT5G16100,
AT5G16170, AT5G16230, AT5G16250, AT5G16286, AT5G16300, AT5G16350, AT5G16380, AT5G16410, AT5G16420, AT5G16486, AT5G16500, AT5G16520, AT5G16567, AT5G16590, AT5G16720, AT5G16730, AT5G16810, AT5G16860, AT5G17040, AT5G17070, AT5G17073, AT5G17130, AT5G17160, AT5G17165, AT5G17250,
AT5G17262, AT5G17440, AT5G17510, AT5G17600, AT5G17670, AT5G17700, AT5G17760, AT5G17847, AT5G17850, AT5G17980, AT5G18015, AT5G18037, AT5G18040, AT5G18090, AT5G18150, AT5G18190, AT5G18200, AT5G18310, AT5G18420, AT5G18460, AT5G18475, AT5G18490, AT5G18510, AT5G18525, AT5G18540,
AT5G18590, AT5G18600, AT5G18650, AT5G18700, AT5G18710, AT5G18748, AT5G18750, AT5G18755, AT5G18790, AT5G18800, AT5G18840, AT5G18910, AT5G18920, AT5G18950, AT5G18980, AT5G19090, AT5G19150, AT5G19190, AT5G19230, AT5G19240, AT5G19250, AT5G19290, AT5G19340, AT5G19390, AT5G19420,
AT5G19430, AT5G19570, AT5G19760, AT5G19860, AT5G19930, AT5G19940, AT5G20045, AT5G20160, AT5G20170, AT5G20310, AT5G20370, AT5G20440, AT5G20500, AT5G20580, AT5G20670, AT5G20700, AT5G20790, AT5G20820, AT5G20840, AT5G20870, AT5G20885, AT5G20890, AT5G20950, AT5G21020, AT5G21105,
AT5G21222, AT5G21280, AT5G21910, AT5G22020, AT5G22050, AT5G22080, AT5G22090, AT5G22180, AT5G22190, AT5G22270, AT5G22310, AT5G22355, AT5G22390, AT5G22460, AT5G22480, AT5G22600, AT5G22700, AT5G22730, AT5G22760, AT5G22780, AT5G22850, AT5G22930, AT5G23100, AT5G23180, AT5G23360,
AT5G23410, AT5G23430, AT5G23470, AT5G23480, AT5G23490, AT5G23520, AT5G23690, AT5G23750, AT5G23840, AT5G23850, AT5G23870, AT5G23908, AT5G23910, AT5G24050, AT5G24060, AT5G24130, AT5G24240, AT5G24260, AT5G24340, AT5G24450, AT5G24480, AT5G24490, AT5G24510, AT5G24610, AT5G24620,
AT5G24690, AT5G24735, AT5G24740, AT5G24890, AT5G24970, AT5G24980, AT5G25100, AT5G25170, AT5G25210, AT5G25330, AT5G25430, AT5G25475, AT5G25520, AT5G25550, AT5G25560, AT5G25580, AT5G25590, AT5G25752, AT5G25754, AT5G25757, AT5G25870, AT5G25930, AT5G25940, AT5G25990, AT5G26110,
AT5G26146, AT5G26250, AT5G26622, AT5G26670, AT5G26680, AT5G26731, AT5G26749, AT5G26770, AT5G26848, AT5G26850, AT5G26960, AT5G26990, AT5G27390, AT5G27400, AT5G27410, AT5G27460, AT5G27490, AT5G27550, AT5G27560, AT5G27690, AT5G27730, AT5G27850, AT5G27860, AT5G28050, AT5G28052,
AT5G28237, AT5G28410, AT5G28491, AT5G28520, AT5G28610, AT5G28615, AT5G28620, AT5G28820, AT5G28830, AT5G28910, AT5G28950, AT5G29044, AT5G29560, AT5G30495, AT5G32440, AT5G32460, AT5G32613, AT5G33300, AT5G33390, AT5G33421, AT5G34930, AT5G35170, AT5G35200, AT5G35375, AT5G35470,
AT5G35525, AT5G35640, AT5G35680, AT5G35690, AT5G35695, AT5G35940, AT5G35960, AT5G36000, AT5G36080, AT5G36210, AT5G36230, AT5G36300, AT5G36900, AT5G37050, AT5G37220, AT5G37240, AT5G37280, AT5G37290, AT5G37310, AT5G37540, AT5G37570, AT5G37610, AT5G37667, AT5G37790, AT5G37860,
AT5G37910, AT5G37990, AT5G38005, AT5G38010, AT5G38020, AT5G38250, AT5G38260, AT5G38360, AT5G38380, AT5G38570, AT5G38590, AT5G38680, AT5G38690, AT5G38720, AT5G38730, AT5G38790, AT5G38820, AT5G38850, AT5G39080, AT5G39090, AT5G39220, AT5G39365, AT5G39370, AT5G39390, AT5G39493,
AT5G39535, AT5G39730, AT5G39785, AT5G39865, AT5G40030, AT5G40050, AT5G40250, AT5G40270, AT5G40275, AT5G40520, AT5G40630, AT5G40640, AT5G40750, AT5G40800, AT5G40945, AT5G40960, AT5G40970, AT5G41020, AT5G41030, AT5G41050, AT5G41060, AT5G41110, AT5G41265, AT5G41390, AT5G41400,
AT5G41401, AT5G41530, AT5G41540, AT5G41560, AT5G41670, AT5G41680, AT5G41760, AT5G41810, AT5G41870, AT5G41900, AT5G41908, AT5G41950, AT5G42010, AT5G42092, AT5G42146, AT5G42250, AT5G42330, AT5G42420, AT5G42440, AT5G42450, AT5G42490, AT5G42560, AT5G42620, AT5G42635, AT5G42825,
AT5G42910, AT5G42950, AT5G42957, AT5G42960, AT5G43100, AT5G43150, AT5G43180, AT5G43240, AT5G43245, AT5G43310, AT5G43420, AT5G43540, AT5G43560, AT5G43570, AT5G43790, AT5G43870, AT5G43920, AT5G43950, AT5G44040, AT5G44050, AT5G44060, AT5G44080, AT5G44170, AT5G44260, AT5G44450,
AT5G44574, AT5G44575, AT5G44578, AT5G44730, AT5G45290, AT5G45428, AT5G45430, AT5G45440, AT5G45460, AT5G45470, AT5G45475, AT5G45510, AT5G45580, AT5G45650, AT5G45670, AT5G45700, AT5G45720, AT5G45790, AT5G45840, AT5G46070, AT5G46080, AT5G46150, AT5G46190, AT5G46380, AT5G46390,
AT5G46460, AT5G46580, AT5G46620, AT5G46640, AT5G46710, AT5G46770, AT5G46840, AT5G46873, AT5G46877, AT5G46890, AT5G46910, AT5G46915, AT5G46920, AT5G47020, AT5G47060, AT5G47070, AT5G47090, AT5G47150, AT5G47180, AT5G47210, AT5G47250, AT5G47260, AT5G47290, AT5G47300, AT5G47306,
AT5G47310, AT5G47440, AT5G47460, AT5G47480, AT5G47510, AT5G47540, AT5G47600, AT5G47610, AT5G47635, AT5G47690, AT5G47800, AT5G47930, AT5G47970, AT5G48020, AT5G48270, AT5G48350, AT5G48360, AT5G48385, AT5G48412, AT5G48480, AT5G48500, AT5G48610, AT5G48655, AT5G48657, AT5G48660,
AT5G48730, AT5G48750, AT5G48770, AT5G48800, AT5G48830, AT5G48990, AT5G49100, AT5G49110, AT5G49180, AT5G49215, AT5G49370, AT5G49380, AT5G49410, AT5G49420, AT5G49500, AT5G49665, AT5G49680, AT5G49690, AT5G49700, AT5G49800, AT5G49840, AT5G49850, AT5G49870, AT5G49945, AT5G49960,
AT5G49990, AT5G50000, AT5G50130, AT5G50150, AT5G50170, AT5G50190, AT5G50780, AT5G50830, AT5G50900, AT5G50915, AT5G51110, AT5G51130, AT5G51160, AT5G51190, AT5G51220, AT5G51250, AT5G51340, AT5G51360, AT5G51370, AT5G51380, AT5G51440, AT5G51560, AT5G51590, AT5G51770, AT5G51790,
AT5G51830, AT5G51840, AT5G51880, AT5G51980, AT5G52050, AT5G52070, AT5G52370, AT5G52430, AT5G52450, AT5G52495, AT5G52500, AT5G52550, AT5G52552, AT5G52580, AT5G52750, AT5G52760, AT5G52815, AT5G52950, AT5G52960, AT5G52965, AT5G52980, AT5G52990, AT5G53070, AT5G53090, AT5G53100,
AT5G53110, AT5G53140, AT5G53360, AT5G53420, AT5G53440, AT5G53480, AT5G53486, AT5G53500, AT5G53570, AT5G53640, AT5G53650, AT5G53670, AT5G53730, AT5G53750, AT5G53830, AT5G53880, AT5G53920, AT5G54020, AT5G54130, AT5G54170, AT5G54200, AT5G54530, AT5G54580, AT5G54630, AT5G54700,
AT5G54750, AT5G54760, AT5G54790, AT5G54820, AT5G54850, AT5G54970, AT5G54980, AT5G54990, AT5G55010, AT5G55040, AT5G55050, AT5G55070, AT5G55110, AT5G55180, AT5G55210, AT5G55220, AT5G55370, AT5G55400, AT5G55450, AT5G55507, AT5G55508, AT5G55520, AT5G55550, AT5G55600, AT5G55610

Family: BBRBPC
Product: basic pentacysteine1
GEO sample: GSM1925146
